GO term: leading edge membrane
Species: Xenopus tropicalis
Database: Gene Ontology annotations
Description: The portion of the plasma membrane surrounding the leading edge of a motile cell.
Identifier: GO:0031256
Parent terms: is a cellular anatomical structure; part of plasma membrane; part of cell leading edge
Child terms with annotated genes: lamellipodium membrane (7); ruffle membrane (28); neuron projection membrane (26)
Aspect: cellular component
Evidence codes: IBA biological aspect of ancestor

Genes annotated directly (1):
- arhgap44 (Rho GTPase activating protein 44): is active in, IBA

Further genes annotated to more specific terms (60):
antxr1, shisa7, gabra3, LOC101735170, shisa8, shisa9, ush2a, appl2, shisa6, jcad, psd4, kcnb1, myo1c, gper1, itgb3, arhgef2, vasp, sh3yl1, pla2g4f, sh3bgrl3, nckap1, trpv1, plekho1, eps8, eps8l3,
gabrg2, eps8l1, pacsin1, eps8l2, myo6, plcg2, aif1l, gabra5, fap, psd3, gabra2, kcnc1, lamp5, atp6ap2, dpp4, LOC100497714, adgrv1, psd, ripor2, plcg1, pacsin2, dagla, clcn2, tesc, gabra6,
LOC100496658, kcnc2, gabra1, c2cd5, gabrg3, itgb1, kcnc4, mtmr9, antxrl, erbb2
